Set: twisted
Organism: Homo sapiens
Source: Harmonizome dataset GeneRIF Biological Term Annotations
Set type: biological term
Association: gene-biological term associations from literature-supported statements describing functions of genes
Measurement: association by literature curation

Genes (8):
- APOA1 (apolipoprotein A1)
- APP (amyloid beta precursor protein)
- GREM1 (gremlin 1, DAN family BMP antagonist)
- IGF2BP1 (insulin like growth factor 2 mRNA binding protein 1)
- PIN1 (peptidylprolyl cis/trans isomerase, NIMA-interacting 1)
- TARDBP (TAR DNA binding protein)
- TOB1 (transducer of ERBB2, 1)
- TWSG1 (twisted gastrulation BMP signaling modulator 1)
